Organism: Homo sapiens
Source: Harmonizome dataset GO Biological Process Annotations 2015
Set type: biological process

Genes (9):
ADA CACNB4 ID2 IKZF1 NKX2-3 RORC STAT5A STAT5B TCF3

Gene list: peyer's patch development
The process whose specific outcome is the progression of Peyer's patches over time, from their formation to the mature structure. Peyer's patches are typically found as nodules associated with gut epithelium with distinct internal structures including B- and T-zones for the activation of lymphocytes. (Gene Ontology, GO_0048541)
Link: http://amigo.geneontology.org/amigo/term/GO:0048541
